# PMC6961210-mmc4.xlsx-Muscle DOWN-Ensembl Gene ID

Organism: Homo sapiens
Source: Enrichr library Rummagene signatures
Set type: gene sets mined from supplementary tables of open-access papers
Resource: https://rummagene.com/

Labelled down (540):
ABCA3, ABI3, ABRACL, ACTB, ACTG1, ADA, ADCY3, ADGRF5, ADPRH, AGER, AGPAT5, AK2, ALG2, ANAPC1, ANKRD29, ANKRD37, ANXA1, ANXA6, APIP, APOBEC3B, APOBEC3D, APOBEC3F, APOBEC3G, APOBEC3H, APOL1,
APOL2, ARHGDIB, ARHGEF19, ARID3B, ARMC10, ARPC1B, ARPC2, ARPC4, ARPC5, ATP23, B2M, B4GALT6, BAK1, BANF1, BAX, BCKDK, BCL2, BMF, BST2, BTF3, BTG3, BZW1, C1D, CACNA2D2, CAP1,
CAPZB, CBX3, CCDC51, CCND2, CCNG1, CD40, CD53, CD74, CD79B, CD82, CD9, CDC42, CENPH, CFL1, CHCHD2, CHCHD2P9, CHCHD3, CINP, CLIC1, CMPK1, COQ5, CORO1A, CRABP2, CST6, CTSC,
CTSH, CYP4B1, DARS1, DBI, DCPS, DCTD, DDB2, DDIT4, DDOST, DDT, DDTL, DHFR, DHFR2, DPP3, DRAM2, DSP, DUSP10, DUSP2, DUSP22, DUSP4, DUSP5, EAF2, EBPL, ECM1, EDEM1,
EEF1A1, EEF1A1P5, EEF1B2, EEF2KMT, EHD4, EIF1, EIF3C, EIF3CL, EIF3E, EIF3F, EIF3H, EIF3I, EIF3L, EIF4B, EIF4H, EIF5A, EIF5AL1, EMP2, ENTPD1, EPHA2, ERO1A, EVA1C, EXOSC1, F11R, F2RL3,
FAM174B, FAM86B1, FAM86B2, FAS, FAU, FBXO4, FBXO6, FDFT1, FDPS, FERMT3, FNBP1, FOCAD, FSCN1, GAPDH, GBE1, GDI2, GEMIN4, GEMIN8, GLCCI1, GM2A, GMDS, GNG5, GNG5B, GPR183, GSDME,
GSTP1, GTF2E2, GTF3A, GTF3C2, HAUS1, HAUS4, HDAC1, HERPUD1, HILPDA, HLA-DMA, HLA-DMB, HLA-DQA1, HLA-DQA2, HLA-DQB1, HLA-DQB2, HLA-DRA, HLA-DRB1, HLA-DRB3, HLA-DRB4, HLA-DRB5, HMGA1, HMGB1, HMGN1, HMGN2, HNRNPA0,
HNRNPA1, HNRNPA1L2, HNRNPA1L3, HNRNPA3, HNRNPK, HNRNPL, HOPX, HSCB, HSP90B1, HSP90B2P, HSPA5, HTATIP2, HVCN1, IFFO2, IFI35, IFI44L, IFIH1, IGBP1, IGBP1C, IKZF2, IL17RB, IL18, IL1R2, IL2RG, INMT,
INSIG2, INTS13, IRF7, JTB, JUP, KCNN3, KLF5, KRT14, KRT5, LAD1, LAMB3, LAP3, LAPTM5, LAT2, LCP1, LDHA, LGALS9, LGALS9B, LGALS9C, LIPG, LPXN, LSM12, LSM2, LSM7, LSM8,
LYPD3, LYPLA1, LYPLA2, LYSET, LYSMD2, MAP4K2, MAPK6, MAPKAP1, MARCKSL1, MARCO, MDFIC, ME2, MFNG, MIF4GD, MIOS, MIX23, MKNK2, MOB1A, MOB3A, MPG, MPZL2, MRPL17, MRPL3, MRPL37, MRPL9,
MRPS6, MSC, MSN, MUC20, MX1, MX2, MYG1, MYO1E, MYO5C, N4BP3, NAP1L1, NBEAL1, NEK6, NFKB1, NFKB2, NFKBIE, NMD3, NME1-NME2, NME2, NME2P1, NOA1, NOB1, NOL7, NPC2, NRM,
NRROS, NSMCE3, NT5C3A, NT5DC1, NTAQ1, NUP210, NUP88, NUS1, OAS2, OCIAD2, OLA1, OST4, OSTC, PABPC1, PABPC3, PABPC4, PAICS, PARVB, PCBP2, PDIA3, PDLIM1, PEBP4, PERP, PEX11B, PEX2,
PFKP, PFN1, PGAM1, PGAM4, PGK1, PHB1, PI4K2B, PIM2, PKP1, PLA1A, PLA2G4F, PLD2, PLGRKT, POLD2, POP5, PPA2, PPIA, PPL, PRDX1, PRPS2, PRR13, PRX, PSMA1, PSMA6, PSMB10,
PSMB4, PSMB8, PSMB9, PSMD4, PSME1, PSME2, PSMG2, PTK2B, PTMA, PTPMT1, PTPN6, PTPRCAP, PYM1, QARS1, RAB5IF, RAB8A, RAB9A, RACK1, RAP1A, RARG, RASGRP3, RBIS, RBM3, RBX1, RCC2,
RELB, RFTN1, RFX5, RGS1, RGS10, RGS16, RHOA, RILPL2, RINL, RIPK2, RPL10A, RPL11, RPL12, RPL13A, RPL14, RPL15, RPL18, RPL18A, RPL19, RPL22, RPL22L1, RPL23, RPL23A, RPL24, RPL26,
RPL26L1, RPL27A, RPL29, RPL3, RPL30, RPL31, RPL32, RPL34, RPL36A, RPL36AL, RPL37, RPL37A, RPL37AP8, RPL5, RPL6, RPL7, RPL7A, RPLP0, RPLP0P6, RPS10, RPS11, RPS12, RPS14, RPS15A, RPS18,
RPS19, RPS2, RPS20, RPS25, RPS27, RPS29, RPS3, RPS3A, RPS4X, RPS5, RPS6, RPS7, RPS8, RPS9, RPSA, RPSA2, RSL24D1, S100A10, SAP30, SBSN, SEC11C, SEC23B, SEC24C, SEC61B, SELENOT,
SEMA3F, SEMA7A, SEPTIN6, SERPINB9, SET, SETSIP, SF3B5, SFN, SFT2D1, SFTPA1, SFTPA2, SFTPB, SGPP2, SH3BGRL, SHLD1, SHLD2, SIM2, SINHCAF, SLC17A9, SLC25A43, SLC25A5, SLC2A5, SLCO2A1, SLPI, SMN1,
SMN2, SND1, SNX11, SNX25, SNX8, SPATS2, SPCS1, SPRR1B, SQOR, SRA1, SRM, SRP9, SRSF9, SS18L2, SSR2, STAT1, SUMO2, SWAP70, SYNGR2, TCEA1, TFEB, TG, TGFBRAP1, TGIF2, THOC3,
TICAM1, TIFA, TKT, TM7SF3, TMA7, TMA7B, TMEM100, TMEM184A, TMEM243, TMSB10, TMSB4X, TNFAIP3, TNIP1, TOMM5, TOMM7, TP63, TPI1, TPM3, TPM4, TPT1, TPT1P8, TRAF1, TRAF4, TRAF7, TRIM16,
TRIM16L, TRIM26, TRIM28, TRIM7, TRPV2, TSPAN33, TTC9, TUBA1B, TUBB, TVP23B, TVP23C, TVP23C-CDRT4, TXNDC11, UBA2, UBA52, UBALD2, UBB, UBC, UBE2E1, UBE2I, UBE2J1, UBE2L6, ULBP1, ULBP2, ULBP3,
USP18, USP41P, VAMP8, VOPP1, WARS1, WDR1, YBX1, YWHAZ, ZBED4, ZDHHC12, ZNF185, ZNF22, ZNF318, ZNF395, ZNF750

Study: PMC6961210
